tolerance induction to lipopolysaccharide
Sus scrofa, Gene Ontology annotations

Tolerance induction directed at lipopolysaccharide antigens.

Identifier: GO:0072573
Synonyms: tolerance induction to LPS
Parent terms: is a tolerance induction; is a negative regulation of lipopolysaccharide-mediated signaling pathway; part of cellular response to lipopolysaccharide
Aspect: biological process
Evidence codes: IEA electronic annotation

Genes annotated directly (2):
- ACOD1 (aconitate decarboxylase 1): involved in, IEA
- TNFAIP3 (TNF alpha induced protein 3): involved in, IEA
